microRNA set: NONHSAG048256
Species: Homo sapiens
Database: miEAA, NPInter precursor

microRNAs (1):
- hsa-mir-421
